# protein10

Organism: Homo sapiens
Source: Harmonizome dataset GeneRIF Biological Term Annotations
Set type: biological term
Association: gene-biological term associations from literature-supported statements describing functions of genes
Measurement: association by literature curation

Genes (7):
- BMP10 (bone morphogenetic protein 10)
- CXCL10 (C-X-C motif chemokine ligand 10)
- IL2 (interleukin 2)
- IFNG (interferon gamma)
- TNF (tumor necrosis factor)
- IFNB1 (interferon beta 1)
- CXCL8 (C-X-C motif chemokine ligand 8)
